Organism: Drosophila melanogaster
Source: FlyEnrichr library GO Biological Process GeneRIF Predicted zscore
Set type: genes predicted for the term from their co-expression with genes already linked to it

Genes (15):
- Incenp (Inner centromere protein)
- CoRest (CoRest)
- FLASH (FLICE-associated huge protein)
- feo (fascetto)
- asl (asterless)
- dup (double parked)
- nito (spenito)
- sub (subito)
- CycD (Cyclin D)
- rig (rigor mortis)
- snama (something that sticks like glue)
- ADD1 (ADD domain-containing protein 1)
- BubR1 (Bub1-related kinase)
- Marcal1 (Marcal1)
- Klp67A (Kinesin-like protein at 67A)

Gene set: protein localization to centrosome (GO:0071539)
